PMC6280139-noy024 Suppl Supplementary information.docx-2-RXRG RXRG
Homo sapiens, Enrichr library Rummagene transcription factors

Study: PMC6280139
Set type: gene sets mined from supplementary tables of open-access papers
Resource: https://rummagene.com/

Genes (37):
- S1PR2 (sphingosine-1-phosphate receptor 2)
- SAMD9L (sterile alpha motif domain containing 9 like)
- SBDS (SBDS ribosome maturation factor)
- SCN11A (sodium voltage-gated channel alpha subunit 11)
- SDC4 (syndecan 4)
- SDHA (succinate dehydrogenase complex flavoprotein subunit A)
- SDHAF2 (succinate dehydrogenase complex assembly factor 2)
- SDHB (succinate dehydrogenase complex iron sulfur subunit B)
- SDHC (succinate dehydrogenase complex subunit C)
- SDHD (succinate dehydrogenase complex subunit D)
- SEC16A (SEC16 homolog A, endoplasmic reticulum export factor)
- SEPTIN9 (septin 9)
- SETBP1 (SET binding protein 1)
- SETD2 (SET domain containing 2, histone lysine methyltransferase)
- SF1 (splicing factor 1)
- SF3A1 (splicing factor 3a subunit 1)
- SF3B1 (splicing factor 3b subunit 1)
- SH2B3 (SH2B adaptor protein 3)
- SHH (sonic hedgehog signaling molecule)
- SHOC2 (SHOC2 leucine rich repeat scaffold protein)
- SLC22A1 (solute carrier family 22 member 1)
- SLC22A2 (solute carrier family 22 member 2)
- SLC31A1 (solute carrier family 31 member 1)
- SLC34A2 (solute carrier family 34 member 2)
- SLC45A3 (solute carrier family 45 member 3)
- SLC7A8 (solute carrier family 7 member 8)
- SLC9A9 (solute carrier family 9 member A9)
- SLCO1B1 (solute carrier organic anion transporter family member 1B1)
- SLCO1B3 (solute carrier organic anion transporter family member 1B3)
- SLCO1B7 (solute carrier organic anion transporter family member 1B7 (putative))
- SLIT2 (slit guidance ligand 2)
- SLX4 (SLX4 structure-specific endonuclease subunit)
- SMAD2 (SMAD family member 2)
- SMAD3 (SMAD family member 3)
- SMAD4 (SMAD family member 4)
- SMARCA4 (SWI/SNF related BAF chromatin remodeling complex subunit ATPase 4)
- SMARCB1 (SWI/SNF related BAF chromatin remodeling complex subunit B1)
